Organism: Bos taurus
Source: Gene Ontology annotations
Aspect: biological process
Evidence codes: IEA electronic annotation

Genes annotated directly (1):
- G6PD (glucose-6-phosphate dehydrogenase): involved in, IEA

Further genes annotated to more specific terms (105):
A0A3Q1M7G3 A0AAA9S5Y6 A0AAA9TPG3 A0ABI0NZB8 ADA ADCY1 ADCY10 ADCY2 ADCY3 ADCY4 ADCY5 ADCY6 ADCY7 ADCY8 ADCY9 ADK ADSL ADSS1 ADSS2 AK1 AK2 AK3 AK4 AK9 AMPD1
AMPD2 AMPD3 APRT ATIC ATP5F1A ATP5F1B ATP5F1C ATP5F1D ATP5F1E ATP5MC1 ATP5MC2 ATP5MC3 ATP5ME ATP5MF ATP5MG ATP5PB ATP5PD ATP5PF ATP5PO ATP6 ATP8 CAD CDA CMPK1 COX11
CTPS1 CTPS2 DCK DHODH E1BA06 GART GMPS GUCY1A1 GUCY1A2 GUCY1B1 GUCY2C GUCY2D GUCY2F GUK1 HPRT1 IMPDH1 IMPDH2 LOC101906916 LOC132343201 LOC132345003 LOC132345191 LOC788745 NME1 NME2 NME3
NME4 NME5 NME6 NME7 NME9 NPPA NPPB NPPC NPR1 NPR2 NUDT2 PAICS PAPSS1 PAPSS2 PFAS PPAT PRPS1 PRPS1L1 PRPS2 PRPSAP1 PRPSAP2 RFK SLC25A13 TGFB1 UCK1
UCK2 UCKL1 UMPS UPP1 UPP2

GO term: ribose phosphate biosynthetic process
The chemical reactions and pathways resulting in the formation of ribose phosphate, any phosphorylated ribose sugar.
Identifier: GO:0046390
Synonyms: ribose phosphate anabolism; ribose phosphate biosynthesis; ribose phosphate formation; ribose phosphate synthesis
Parent terms: is a ribose phosphate metabolic process; is a organophosphate biosynthetic process; is a carbohydrate derivative biosynthetic process
Child terms with annotated genes: 5-phosphoribose 1-diphosphate biosynthetic process (5); ribonucleotide biosynthetic process (100)
